Phenotype: mesothoracic tergum
Species: Drosophila melanogaster
Database: FlyBase phenotype annotations (phenotypic class, or the anatomical structure affected)

Genes whose perturbation gives this phenotype (24):
- ac (achaete): ac<Hw-1> (ectopic) PMID:15202997
- chn (charlatan): chn<ECJ1> (somatic clone) PMID:15703278
- Dlw (Dorsal wing): Dlw<3> (somatic clone) PMID:7600982
- dsh (dishevelled): dsh<1> PMID:11825878
- emc (extra macrochaetae): emc<20> PMID:1340471
- exd (extradenticle): exd<2> (ectopic, somatic clone) PMID:15634705
- fry (furry): fry<02240> PMID:11526084
- ft (fat): ft<4> (somatic clone) PMID:10842062; ft<G-rv> (somatic clone) PMID:10842062; ft<k07918> (somatic clone) PMID:10842062
- gcm (glial cells missing): gcm<hs.PB> (supernumerary, conditional ts) PMID:11901125
- Gp150 (Gp150): Gp150<k11107b> PMID:11867535
- H (Hairless): H<1> PMID:11231065; H<E31> (somatic clone) PMID:9518521
- hry (hairy): hry<1> (ectopic, conditional cs) PMID:16216235
- lqf (liquid facets): lqf<ARI> (supernumerary) PMID:15539484; lqf<1227> (supernumerary, somatic clone) PMID:15469974
- mora (morgana): mora<5383> (somatic clone)
- nmo (nemo): nmo<adk2> PMID:11231065; nmo<adk1> PMID:11231065
- numb (numb): numb<hs.9.Tag:MYC> (conditional ts) PMID:16139215; numb<S52F.hs.Tag:MYC> (conditional ts) PMID:16139215
- pad (poils au dos): pad<2> PMID:16216235; pad<1> PMID:16216235; pad<2> (ectopic) PMID:16216235; 3 more
- pk (prickle): pk<pk-sple-14> PMID:14701683
- Pka-C1 (Protein kinase, cAMP-dependent, catalytic subunit 1): Pka-C1<E95> (somatic clone, cell non-autonomous) PMID:10049571
- sc (scute): sc<hs.PvD> PMID:1340471
- seq (sequoia): seq<22> (somatic clone) PMID:11709187
- sha (shavenoid): sha<VAI51> PMID:16322503
- shi (shibire): shi<2> PMID:9043085
- Su(H) (Suppressor of Hairless): Su(H)<16> (somatic clone) PMID:9518521; Su(H)<T4> (somatic clone) PMID:9518521
